TSPAN31 (Homo sapiens): relations recorded in MSigDB transcription factor motif sets

TSPAN31 has its expression controlled by ELK1; ETS1; GABPB1; HSF1; HSF2; PITX2; STAT5B.